Compound: albendazole
Species: Homo sapiens
Database: DSigDB
Evidence: text mining of abstracts

Genes named with it (7):
- CD4 (CD4 molecule): PMID 20361031, 23731995, 20483704, 21559864, 22745183, 22971323
- CYREN (cell cycle regulator of NHEJ): PMID 24976202, 21482332, 21841305, 22468070, 22342396, 21956140
- RHO (rhodopsin): PMID 20537982, 20336350, 24651260, 21391379, 25097848, 24922534
- STH (saitohin): PMID 24493672, 24886388, 23526959, 21696629, 24412397
- TNF (tumor necrosis factor): PMID 23682433, 20804423, 24409062, 25097848, 24922534, 20441516
- TUBE1 (tubulin epsilon 1): PMID 23857298, 22276949, 23262214, 23432760, 23547264
- VEGFA (vascular endothelial growth factor A): PMID 20537982, 19904538, 21421899, 20398289, 20332449
